Organism: Homo sapiens
Source: Rat Genome Database disease ontology annotations
Evidence codes: EXP inferred from experiment; IAGP association of genotype and phenotype; ISO sequence orthology

Genes annotated directly (6):
- DLD (dihydrolipoamide dehydrogenase): IAGP from ClinVar; IAGP from ClinVar PMID:25741868; IAGP from ClinVar PMID:28492532
- E4F1 (E4F transcription factor 1): IAGP from ClinVar PMID:25741868
- PDHA1 (pyruvate dehydrogenase E1 subunit alpha 1): EXP from CTD PMID:2378353; IAGP from ClinVar; IAGP from OMIM; 16 more
- PDHB (pyruvate dehydrogenase E1 subunit beta): EXP from CTD PMID:15138885; IAGP from ClinVar; IAGP PMID:15138885; 3 more
- PDHX (pyruvate dehydrogenase complex component X): IAGP from ClinVar PMID:25741868
- PDP1 (pyruvate dehydrogenase phosphatase catalytic subunit 1): ISO from OMIA PMID:15049576

Further genes annotated to more specific terms (2):
DLAT, PCK2

Disease: pyruvate decarboxylase deficiency
A carbohydrate metabolic disorder characterized by the buildup of lactic acid in the body and a variety of neurological problems and caused by a deficiency of one of the three enzymes in the pyruvate dehydrogenase complex.
Identifier: DOID:3649
Synonyms: ataxia with lactic acidosis; ataxia with lactic acidosis I; deficiency of pyruvic dehydrogenase; intermittent ataxia with abnormal pyruvate metabolism; intermittent ataxia with pyruvate dehydrogenase deficiency; intermittent ataxia with pyruvate dehydrogenase, or decarboxylase deficiency
Parent terms: is a carbohydrate metabolic disorder; is a mitochondrial metabolism disease; is a Pyruvate Metabolism, Inborn Errors; is a Metabolic Brain Diseases, Inborn; is a X-Linked Intellectual Developmental Disorders
Child terms with annotated genes: Phosphoenolpyruvate Carboxykinase Deficiency, Mitochondrial (1); Pyruvate Dehydrogenase E1 Alpha Deficiency (2); Pyruvate Dehydrogenase E3-Binding Protein Deficiency (1); Pyruvate Dehydrogenase E1-Beta Deficiency (1); Pyruvate Dehydrogenase E2 Deficiency (1)
